GO term: spontaneous synaptic transmission
Species: Homo sapiens
Database: Gene Ontology annotations
Description: The low level of synaptic transmission that occurs via spontaneous neurotransmitter release into the synaptic cleft in the absence of a presynaptic action potential.
Identifier: GO:0098814
Synonyms: basal synaptic transmission
Parent terms: is a chemical synaptic transmission
Child terms with annotated genes: spontaneous neurotransmitter secretion (2)
Aspect: biological process
Evidence codes: IEA electronic annotation; ISS sequence or structural similarity

Genes annotated directly (2):
- CBLN2 (cerebellin 2 precursor): involved in, ISS; IEA
- NSG1 (neuronal vesicle trafficking associated 1): involved in, ISS; IEA

Further genes annotated to more specific terms (2):
- RIMS2 (regulating synaptic membrane exocytosis 2)
- STX1B (syntaxin 1B)
